microRNA set: cellular response to progesterone stimulus (GO:0071393)
Species: Mus musculus
Database: miEAA, GO Annotations mature

microRNAs (1):
- mmu-miR-290b-5p
